# Nephrolithiasis

Organism: Homo sapiens
Source: Enrichr library Jensen DISEASES
Set type: genes associated with a disease
Resource: http://diseases.jensenlab.org/

Genes (30):
- ADCY10 (adenylate cyclase 10)
- APRT (adenine phosphoribosyltransferase)
- ATP6V1B1 (ATPase H+ transporting V1 subunit B1)
- CHRM3 (cholinergic receptor muscarinic 3)
- CLCN3 (Cl-/H+ antiporter 3)
- CLCN4 (Cl-/H+ antiporter 4)
- CLCN7 (Cl-/H+ antiporter 7)
- CLCNKB (chloride voltage-gated channel Kb)
- CLDN14 (claudin 14)
- CLDN16 (claudin 16)
- DGKH (diacylglycerol kinase eta)
- DYNC2I2 (dynein 2 intermediate chain 2)
- GCOM1 (GCOM1, MYZAP-POLR2M combined locus)
- GRHPR (glyoxylate and hydroxypyruvate reductase)
- HOGA1 (4-hydroxy-2-oxoglutarate aldolase 1)
- INMT-MINDY4 (INMT-MINDY4 readthrough (NMD candidate))
- PFN3 (profilin 3)
- PTH (parathyroid hormone)
- RCCD1 (RCC1 domain containing 1)
- RGS14 (regulator of G protein signaling 14)
- RIMBP3 (RIMS binding protein 3)
- SLC13A1 (solute carrier family 13 member 1)
- SLC13A2 (solute carrier family 13 member 2)
- SLC26A1 (solute carrier family 26 member 1)
- SLC26A10P (solute carrier family 26 member 10, pseudogene)
- SLC2A9 (solute carrier family 2 member 9)
- SLC34A3 (solute carrier family 34 member 3)
- SLC3A1 (solute carrier family 3 member 1)
- SLC7A9 (solute carrier family 7 member 9)
- XDH (xanthine dehydrogenase)
